positive regulation of Ras protein signal transduction
Sus scrofa, Gene Ontology annotations

Any process that activates or increases the frequency, rate or extent of Ras protein signal transduction.

Identifier: GO:0046579
Synonyms: up regulation of Ras protein signal transduction; up-regulation of Ras protein signal transduction; upregulation of Ras protein signal transduction
Parent terms: is a regulation of Ras protein signal transduction; is a positive regulation of small GTPase mediated signal transduction
Regulates: positively regulates Ras protein signal transduction
Aspect: biological process
Evidence codes: IBA biological aspect of ancestor; IEA electronic annotation

Genes annotated directly (1):
- SHOC2 (SHOC2 leucine rich repeat scaffold protein): involved in, IBA; IEA

Genes annotated directly: involved in, IEA (8):
EPO, FGF10, NGF, NOTCH1, NTRK1, RASGEF1A, RASGRP1, WHR1
